microRNA set: epidermal cell differentiation
Species: Homo sapiens
Database: miEAA, miRPathDB GO Biological process mature

microRNAs (9):
hsa-miR-18a-5p, hsa-miR-624-3p, hsa-miR-135a-5p, hsa-miR-144-5p, hsa-miR-133b, hsa-miR-200a-5p, hsa-miR-1249-3p, hsa-miR-126-3p, hsa-miR-335-5p
